Gene list: ZIM2 human tf ARCHS4 coexpression
Species: Homo sapiens
Database: Enrichr library ARCHS4 TFs Coexp
Set type: genes whose expression correlates most with the named gene across public RNA-seq samples
Resource: http://amp.pharm.mssm.edu/archs4

Genes (299):
C16orf78, DNAJB8, ZDHHC19, TRIM17, C21orf140, CYP11B1, CCDC63, AL121578.7, TMCO5B, GOLGA6L3P, GOLGA6D, HSPA1L, RNF133, TBC1D3F, SPATC1, SPATA31D5P, CTA-246H3.8, ACKR5, STPG3, OR7E104P, AXDND1, SPATA31E1, LRRC37A9P, SPANXN1, AC130709.1,
TEX55, U51561.1, UBQLN3, ADAD1, TSPAN16, MS4A6E, PRR30, GOLGA8F, TPPP2, FAM238B, CCDC185, GOLGA6B, IFIT1B, PRSS58, AGAP13P, HOMER2P1, AC018638.1, TBC1D3B, FBXO39, RP11-91K8.4, LRRC37A12P, KIF2B, SPEM2, SPANXN5, SOFU1,
PPP1R2C, UBQLNL, RP11-526D8.7, ENAM, GIGYF2, BPIFA3, MROH5, TSSK2, ZC2HC1B, RP11-486O13.5, CLK2P1, DCDC2C, USP6, MICAL2, RP11-848G14.5, SPATA31A5, FAM153B, ACTRT2, GARIN1A, TSKS, SPATA31F1, C2orf78, NSUN4, RNF17, SPATA3,
HSFY1P1, OR2H1, SPATA31C2, SPANXN4, UBE2U, MROH2B, LRRC37A16P, TPD52L3, ATXN3L, TBC1D3P1, PRM2, RNF151, HMGB4, ADAM6, GARIN3, VN1R32P, CEP152, HSFY2, RP11-727F15.14, OR11K1P, ETNK2, GOLGA8H, RP11-798K23.3, GARIN4, FAM217A,
TSSK6, PRNT, LRRIQ4, GOLGA8G, TBC1D28, HOMER2P2, FNDC8, TEX56P, C16orf82, UBL4B, GARIN2, HOOK1, SPZ1, GTF2IP5, MS4A14, OR11H7, C20orf173, RNF148, COX8C, FUNDC2P2, AC004987.9, SPATA31F3, CALR3, FAM186A, TMCO2,
GOLGA8O, CFAP144P1, ELOA2, RP11-566K19.5, CST13P, CABYR, RP11-404K5.2, C10orf120, TEX44, SPATA32, GOLGA8K, GARIN5B, DNAJB7, CXorf51B, LRRC37A17P, PCSK4, DCAF1, RGPD8, TEX38, RP11-266L9.3, RP13-254B10.1, SMKR1, C3orf22, RNASE11, FSCB,
CTB-134H23.2, TMEM191C, RP5-860F19.8, RP11-24M17.5, RAD21L1, RP11-384K6.6, SPATA31C1, RP11-114H24.2, DUSP21, GTF2IP12, TCP11, ODF1, RP11-360D2.1, NPIPB4, SRRM5, CABS1, RP11-294C11.11, ACTL7B, PRM1, GOLGA6C, RP11-527L4.9, SPATA31D1, FAM153A, RP11-98J23.1, TEX26,
GTSF1L, GARIN1B, EVX2, TMEM31, SMCP, GOLGA6L5P, TBC1D29P, ZFC3H1, EIF4BP8, PHF7, SPACA4, LRRC74A, TBATA, RP11-483E23.2, TBC1D3P2, LRRC37A3, RNASEH1P2, C20orf141, TBC1D3H, TBC1D3, GTF2IP20, GOLGA6L10, POTED, LRRC37A11P, TNP1,
FAM187B, SAXO1, ANKRD30BP3, ACTL7A, BOD1L2, POU2AF3, PRSS37, LELP1, SPATA31A3, RP11-613H2.1, TTLL8, CPAP, OR7E101P, CCDC54, GOLGA6L2, SPATA31F2P, LRRC37A6P, NPIPB6, TXNDC2, KRT33A, SPEM1, LMNTD2, AKNAD1, RP11-249L12.1, TBC1D26,
C10orf62, MARCHF10, RP11-271K11.5, SPATA31D3, CCDC188, TSSK1B, SPATA31A1, SUMO1P1, MEIOC, PLCZ1, SPATA31D4, TBC1D3G, PGK2, TNP2, RGPD3, LRRC37A4P, SPATA31H1, DNAJC4, SPATA12, LRTM3, TMCO5A, TMEM191A, CTD-2008P7.6, RP11-1379J22.7, AKAP3,
GALNTL5, RP11-403F21.4, GOLGA6A, HSFY1, RP11-244K5.6, TEKT5, GOLGA8T, TBC1D3D, H1-7, CBY2, CIMAP1D, RP11-402G3.5, DRICH1, SSUH2, RP11-632K20.6, SOX30, TRIM42, ALMS1, ANKRD53, RP11-160C18.2, H1-9P, ACSBG2, TP53TG5, ANTXRL, GOLGA2P6,
RP11-104H15.12, CCDC187, CCDC196, NT5DC4, CCDC136, PRM3, SPPL2C, SLFNL1, CAPZA3, TRMT5, SPAM1, SEPTIN4, FAM209B, GARIN6, C11orf42, IQCF4P, CRISP2, RP11-457D20.2, RGS22, FAM209A, SH3GL3, CTAGE1, SPANXN2, LOXHD1
